# ZNF804A (zinc finger protein 804A)

Organism: Homo sapiens
Source: ChEA3, ARCHS4 co-expression library
Content: the 300 genes whose expression follows the factor's most closely across public RNA-seq samples

Co-expressed genes (300):
CEP170, ESRRG, RTN1, TUBA1A, NDST3, UNC5D, ANK2, DENND5B, HCN3, ZNF20, FUT9, MSANTD3-TMEFF1, NREP, INA, KIDINS220, CDK5R1, NCAM1, DST, KIAA0408, PPFIA2, MAP2, IGKV2D-29, CCDC88A, STMN2, CRMP1,
ELAVL2, TMEM132B, OTP, SEPTIN3, NSG2, POU3F2, STMN1, MYT1, DPYSL5, APC, UCHL1, NTRK3, PTPRD, MYT1L, ROBO2, ST8SIA2, GNG3, CLASP2, TTC3, TCF4, RBFOX2, MAP1B, MAPT, SCN8A, TMEM35A,
KIF5C, NBEA, KIAA1549L, RUFY3, MLLT11, SGIP1, PAK3, CDH4, TUBB3, GRIN2B, PLXNA4, ELAVL4, REEP1, MEIS2, GALNTL6, ADGRL3, NOVA1, ATCAY, NEFL, LHX2, DPYSL2, LRFN5, ATAT1, ADGRB3, EPHA5,
LRRN3, NTM, PAK5, CCDC184, RTN4, SOBP, NEDD4L, TRIM2, CSRNP3, HIVEP2, GAP43, MAPK8, CADM2, DNER, TMOD2, SV2A, PGAP1, SCN3A, AP1M2, NLGN1, F11R, TAGLN3, MN1, CTNND2, ZC2HC1A,
PURG, ERC2, TIA1, MAB21L1, KALRN, SNAP91, NRXN1, CLVS2, SYT11, OLFM3, ATP8A2, ADD2, SCN3B, KIF21A, GNAO1, PRSS57, TPSP2, STOX2, HECW1, RAB3A, SCN2A, GABRG2, RGS7BP, DOK6, SHC3,
ZMIZ1, ZNF510, BASP1, DPYSL4, GFRA2, DLGAP1, KLHL13, ESRP1, TTC9B, KIF3C, DCLK1, PKIA, STMN4, TUBB2B, NMNAT2, NEXMIF, DCX, CDH1, AFF3, RALGPS1, MARCKSL1, CHRNB2, PLPPR4, SCHIP1, GPM6A,
TUBB2A, PTPRO, LRRC7, NSG1, JPT1, RAB3C, BTBD8, RBFOX1, SLC17A6, PPP1R17, PLPPR5, ATL1, NDRG4, SCRT2, PTPRR, ARHGAP21, WASF1, MAPK10, KIF26B, FEZ1, FXYD6, LRRTM2, KLC1, CHL1, CTNNA2,
SLC44A5, FNBP1L, ADAM23, FOXG1, ST8SIA1, SHD, ELAVL3, DLG2, GNG2, TCEAL7, PRR36, RAB25, DSG2, TERF2IP, NALF1, MAGED4B, ZFP90, PRDM8, PLCB1, TDRD6, MEF2C, POU3F3, PBX3, KCNH7, FAM171B,
TMEFF2, LRP8, EPHA3, SLITRK1, TCAF1, KIF3A, CNKSR2, CCNI, EPCAM, GDI1, MPRIPP1, FAXC, DCLK2, PJA2, BAIAP2L1, CAMSAP2, ATP6V1G2, KATNAL1, ANKRD46, DOCK3, SEPTIN11, MYO5A, ARHGEF9, ZNF536, CLIP3,
KCTD16, SOX5, NAP1L3, RIMS1, CNTNAP5, ZC4H2, OR7E1P, GDAP1L1, CUX2, GRIA4, CNR1, PGM2L1, TRIM36, GPC2, KIF1B, PNMA2, NAP1L5, WDR47, ESRP2, ZFHX4, PCLO, SATB2, PIANP, KIFAP3, AFF2,
PRKACB, GDAP1, KIF21B, ZBTB18, CELF4, RTN3, ATP2B3, SRRM3, CELF3, DNAJC6, KIAA1549, CDK14, ANO4, LSR, XKR4, NKAIN1, KBTBD6, PLXNA2, ATP9A, KCNIP4, PLPPR2, RGMB, FSD1L, TENM4, ASXL3,
MSH3, RUNX1T1, CLDN7, BCL7A, NAV1, MPPED1, GSTA4, KCNQ5, NDN, PIGCP1, ROBO1, CAMTA1, AKAP11, ZDHHC15, YWHAG, MAP6, APC2, GABRA1, SOX11, MAP1A, SPIRE1, CACNA2D1, TSPAN5, CACNG3, NELL1
